# LINC02129

Organism: Homo sapiens
Source: Enrichr library lncHUB lncRNA Co-Expression
Set type: genes whose expression correlates most with the named gene across public RNA-seq samples
Resource: https://amp.pharm.mssm.edu/lnchub/

Genes (100):
- RDH11 (retinol dehydrogenase 11)
- TXNDC16 (thioredoxin domain containing 16)
- YIPF1 (Yip1 domain family member 1)
- TMPRSS2 (transmembrane serine protease 2)
- STEAP2 (STEAP2 metalloreductase)
- ALDH1A3 (aldehyde dehydrogenase 1 family member A3)
- AMACR (alpha-methylacyl-CoA racemase)
- GUSB (glucuronidase beta)
- CANT1 (calcium activated nucleotidase 1)
- NAAA (N-acylethanolamine acid amidase)
- RABEP2 (rabaptin, RAB GTPase binding effector protein 2)
- ARHGAP6 (Rho GTPase activating protein 6)
- AZGP1 (alpha-2-glycoprotein 1, zinc-binding)
- CERS4 (ceramide synthase 4)
- SLC45A3 (solute carrier family 45 member 3)
- PNPLA7 (patatin like domain 7, lysophospholipase)
- ENTPD5 (ectonucleoside triphosphate diphosphohydrolase 5)
- ERGIC1 (endoplasmic reticulum-golgi intermediate compartment 1)
- PLPP6 (phospholipid phosphatase 6)
- PDLIM5 (PDZ and LIM domain 5)
- ACSL3 (acyl-CoA synthetase long chain family member 3)
- PMEPA1 (prostate transmembrane protein, androgen induced 1)
- PGM3 (phosphoglucomutase 3)
- PABPC1L2B (poly(A) binding protein cytoplasmic 1 like 2B)
- KLK3 (kallikrein related peptidase 3)
- DHRS7 (dehydrogenase/reductase 7)
- TMEM268 (transmembrane protein 268)
- H2AJ (H2A.J histone)
- CREB3L4 (cAMP responsive element binding protein 3 like 4)
- ACACA (acetyl-CoA carboxylase alpha)
- CPNE4 (copine 4)
- ZNF761 (zinc finger protein 761)
- CAMKK2 (calcium/calmodulin dependent protein kinase kinase 2)
- ANO7 (anoctamin 7)
- FAAH (fatty acid amide hydrolase)
- PAK1IP1 (PAK1 interacting protein 1)
- FFAR2 (free fatty acid receptor 2)
- RAB3D (RAB3D, member RAS oncogene family)
- ARFGAP3 (ARF GTPase activating protein 3)
- NKX3-1 (NK3 homeobox 1)
- SEC22C (SEC22 homolog C, vesicle trafficking protein)
- STEAP1 (STEAP family member 1)
- COQ6 (coenzyme Q6, monooxygenase)
- PRAC2 (PRAC2 small nuclear protein)
- ABCC4 (ATP binding cassette subfamily C member 4 (PEL blood group))
- RAB3B (RAB3B, member RAS oncogene family)
- SLC2A10 (solute carrier family 2 member 10)
- SOCS2 (suppressor of cytokine signaling 2)
- SORD (sorbitol dehydrogenase)
- NANS (N-acetylneuraminate synthase)
- PPP3CA (protein phosphatase 3 catalytic subunit alpha)
- ALOX15B (arachidonate 15-lipoxygenase type B)
- TUT7 (terminal uridylyl transferase 7)
- CDYL2 (chromodomain Y like 2)
- GOLM1 (golgi membrane protein 1)
- TSPAN1 (tetraspanin 1)
- RWDD2A (RWD domain containing 2A)
- ZNF613 (zinc finger protein 613)
- ARFIP2 (ARF interacting protein 2)
- KLK4 (kallikrein related peptidase 4)
- ACSM1 (acyl-CoA synthetase medium chain family member 1)
- LRRC26 (leucine rich repeat containing 26)
- STEAP4 (STEAP4 metalloreductase)
- TMSB15A (thymosin beta 15A)
- C1QTNF3-AMACR (C1QTNF3-AMACR readthrough (NMD candidate))
- HOXB13 (homeobox B13)
- TRPM4 (transient receptor potential cation channel subfamily M member 4)
- SPDEF (SAM pointed domain containing ETS transcription factor)
- ACP3 (acid phosphatase 3)
- MIA3 (MIA SH3 domain ER export factor 3)
- PRAC1 (PRAC1 small nuclear protein)
- ATP2C1 (ATPase secretory pathway Ca2+ transporting 1)
- TRPV6 (transient receptor potential cation channel subfamily V member 6)
- TESK2 (testis associated actin remodelling kinase 2)
- CAB39L (calcium binding protein 39 like)
- CRAT (carnitine O-acetyltransferase)
- TRPM8 (transient receptor potential cation channel subfamily M member 8)
- SLC44A4 (solute carrier family 44 member 4)
- FOXA1 (forkhead box A1)
- ARFGEF3 (ARFGEF family member 3)
- MESP1 (mesoderm posterior bHLH transcription factor 1)
- OAZ3 (ornithine decarboxylase antizyme 3)
- FOLH1 (folate hydrolase 1)
- PABPC1L2A (poly(A) binding protein cytoplasmic 1 like 2A)
- SLC30A4 (solute carrier family 30 member 4)
- PLPP1 (phospholipid phosphatase 1)
- ARHGEF38 (Rho guanine nucleotide exchange factor 38)
- ZNF350 (zinc finger protein 350)
- CCDC125 (coiled-coil domain containing 125)
- LMAN1L (lectin, mannose binding 1 like)
- NWD1 (NACHT and WD repeat domain containing 1)
- CHRM1 (cholinergic receptor muscarinic 1)
- SPON2 (spondin 2)
- TRIM36 (tripartite motif containing 36)
- OR51E2 (olfactory receptor family 51 subfamily E member 2)
- CHRNA2 (cholinergic receptor nicotinic alpha 2 subunit)
- TRIM68 (tripartite motif containing 68)
- DOP1B (DOP1 leucine zipper like protein B)
- AR (androgen receptor)
- ZNF615 (zinc finger protein 615)
